Endothelial progenitor cell, Embryo
Homo sapiens, CellMarker 2.0

Cell Ontology: CL:0002546
Papers: Single-Cell RNA Sequencing of Human Embryonic Stem Cell Differentiation Delineates Adverse Effects of Nicotine on Embryonic Development. Stem cell reports 2019 (PMID 30827876)
Tissue: Embryo
Condition: normal

Marker genes (1):
- GDF15 (growth differentiation factor 15): experiment (PMID 30827876)
